lymphocyte chemotaxis
Gallus gallus, Gene Ontology annotations

The directed movement of a lymphocyte in response to an external stimulus.

Identifier: GO:0048247
Parent terms: is a leukocyte chemotaxis; is a lymphocyte migration
Child terms with annotated genes: T cell chemotaxis (2); B cell chemotaxis (3)
Aspect: biological process
Evidence codes: IDA direct assay; IEA electronic annotation

Genes annotated directly (3):
- A0A8V0XMR8: involved in, IEA
- MSMP (microseminoprotein, prostate associated): involved in, IEA
- IL8L2 (interleukin 8 like 2): involved in, IDA (occurs in chorioallantoic membrane) PMID:9878121

Further genes annotated to more specific terms (5):
A0A8V0XN35 CH25H CYP7B1 GAS6 SLC12A2
